Pfkfb2
Mus musculus, miEAA, NPInter mature

microRNAs (11):
- mmu-miR-466g
- mmu-miR-369-3p
- mmu-miR-706
- mmu-miR-29b-1-5p
- mmu-miR-374b-3p
- mmu-miR-26b-3p
- mmu-miR-470-3p
- mmu-miR-539-3p
- mmu-miR-132-3p
- mmu-miR-139-3p
- mmu-miR-299a-3p
